# pyrroline-2-carboxylate reductase activity

Organism: Macaca mulatta
Source: Gene Ontology annotations
Aspect: molecular function
Evidence codes: IEA electronic annotation

Catalysis of the reaction: L-proline + NAD(P)+ = 1-pyrroline-2-carboxylate + NAD(P)H + H+.

Genes annotated directly (1):
- CRYM (crystallin mu): enables, IEA

Identifier: GO:0050241
Parent terms: is a oxidoreductase activity, acting on the CH-NH group of donors, NAD or NADP as acceptor
